# Alcohol Use Disorder

Organism: Homo sapiens
Source: DisGeNET, curated associations
Class: Mental or Behavioral Dysfunction

Associated genes (44):
- ADH1B (alcohol dehydrogenase 1B (class I), beta polypeptide): score 0.40; CTD; 3 papers
- ALDH2 (aldehyde dehydrogenase 2 family member): score 0.40; CTD; 2 papers
- GABRA2 (gamma-aminobutyric acid type A receptor subunit alpha2): score 0.40; CTD; 1 papers
- OPRM1 (opioid receptor mu 1): score 0.40; CTD; 1 papers
- ADH1C (alcohol dehydrogenase 1C (class I), gamma polypeptide): score 0.36; CTD; 1 papers
- SLC6A4 (solute carrier family 6 member 4): score 0.34; CTD; 2 papers
- ADH4 (alcohol dehydrogenase 4 (class II), pi polypeptide): score 0.33; PSYGENET; 1 papers
- GHSR (growth hormone secretagogue receptor): score 0.33; CTD; 1 papers
- SNCA (synuclein alpha): score 0.33; CTD; 1 papers
- TACR1 (tachykinin receptor 1): score 0.32; CTD; 1 papers
- CHRNA5 (cholinergic receptor nicotinic alpha 5 subunit): score 0.31; CTD; 1 papers
- COMT (catechol-O-methyltransferase): score 0.31; CTD; 1 papers
- CYP2E1 (cytochrome P450 family 2 subfamily E member 1): score 0.31; CTD; 1 papers
- ERCC1 (ERCC excision repair 1, endonuclease non-catalytic subunit): score 0.31; PSYGENET; 1 papers
- GABBR1 (gamma-aminobutyric acid type B receptor subunit 1): score 0.31; CTD; 1 papers
- GABRG2 (gamma-aminobutyric acid type A receptor subunit gamma2): score 0.31; CTD; 1 papers
- GATA4 (GATA binding protein 4): score 0.31; CTD; 1 papers
- HTR4 (5-hydroxytryptamine receptor 4): score 0.31; PSYGENET; 1 papers
- MCM5 (minichromosome maintenance complex component 5): score 0.31; PSYGENET; 1 papers
- NPY (neuropeptide Y): score 0.31; CTD; 1 papers
- PPM1G (protein phosphatase, Mg2+/Mn2+ dependent 1G): score 0.31; PSYGENET; 1 papers
- SAT1 (spermidine/spermine N1-acetyltransferase 1): score 0.31; PSYGENET; 1 papers
- VWF (von Willebrand factor): score 0.31; PSYGENET; 1 papers
- BAG3 (BAG cochaperone 3): score 0.31; PSYGENET; 1 papers
- ST18 (ST18 C2H2C-type zinc finger transcription factor): score 0.31; PSYGENET; 1 papers
- TAS2R16 (taste 2 receptor member 16): score 0.31; CTD; 2 papers
- TAS2R13 (taste 2 receptor member 13): score 0.31; PSYGENET; 1 papers
- MIR146A (microRNA 146a): score 0.31; PSYGENET; 1 papers
- CCKAR (cholecystokinin A receptor): score 0.30; CTD; 1 papers
- CHRNA3 (cholinergic receptor nicotinic alpha 3 subunit): score 0.30; CTD; 1 papers
- FSHB (follicle stimulating hormone subunit beta): score 0.30; CTD; 1 papers
- GGT1 (gamma-glutamyltransferase 1): score 0.30; CTD; 1 papers
- HTR2A (5-hydroxytryptamine receptor 2A): score 0.30; CTD; 0 papers
- LHB (luteinizing hormone subunit beta): score 0.30; CTD; 1 papers
- NPY2R (neuropeptide Y receptor Y2): score 0.30; CTD; 1 papers
- PDE4B (phosphodiesterase 4B): score 0.30; CTD; 1 papers
- PDYN (prodynorphin): score 0.30; CTD; 2 papers
- TAS2R38 (taste 2 receptor member 38): score 0.30; CTD; 1 papers
- SHBG (sex hormone binding globulin): score 0.30; CTD; 1 papers
- TACR3 (tachykinin receptor 3): score 0.30; CTD; 1 papers
- TF (transferrin): score 0.30; CTD; 2 papers
- TBX19 (T-box transcription factor 19): score 0.30; CTD; 1 papers
- GPHN (gephyrin): score 0.30; CTD; 1 papers
- CDK20 (cyclin dependent kinase 20): score 0.30; CTD; 1 papers

UMLS: C0001956
